Organism: Homo sapiens
Source: Harmonizome dataset Reactome Pathways 2014
Set type: pathway

Genes (24):
RAC2, LIMK2, ARHGEF12, ERBB2, MYL12B, MYL6, ARHGEF11, MYH11, RAC1, LIMK1, CDC42, PLXNB1, MYH10, MYH14, RHOA, ROCK2, ROCK1, RND1, MYL9, SEMA4D, RHOC, MYH9, RHOB, RHOG

Gene list: Sema4D induced cell migration and growth-cone collapse
Link: http://www.reactome.org/PathwayBrowser/#/R-HSA-416572
